Organism: Bos taurus
Source: Gene Ontology annotations
Aspect: cellular component
Evidence codes: IBA biological aspect of ancestor; IEA electronic annotation

Genes annotated directly (3):
- SMAD1: part of, IBA; IEA
- SMAD2: part of, IBA; IEA
- SMAD3: part of, IBA; IEA

Genes annotated directly: part of, IBA (4):
SMAD4, SMAD5, SMAD7, SMAD9

GO term: heteromeric SMAD protein complex
A protein complex composed of SMAD family proteins, a transcription factor complex which binds to the promoters of target genes and recruits co-activators and histone acetyltransferases, facilitating transcription. Phosphorylation of the non-SMAD4 subunit(s) enables binding of SMAD4 to form heteromeric complexes that enter the nucleus to initiate gene transcription. DNA-binding specificity is conferred by other transcription factors binding to SMAD complexes. Interactions with coactivators or corepressors modulate their transcriptional activity. Can be heterotrimeric or heterodimeric.
Identifier: GO:0071144
Parent terms: is a SMAD protein complex; is a RNA polymerase II transcription regulator complex
